# mitotic G1 cell size control checkpoint signaling

Organism: Schizosaccharomyces pombe
Source: Gene Ontology annotations
Aspect: biological process
Evidence codes: EXP inferred from experiment; IGI genetic interaction; IMP mutant phenotype

A signal transduction process that contributes to a cell size control checkpoint during the G1/S transition of the cell cycle.

Genes annotated directly (5):
- par1 (serine/threonine protein phosphatase PP2A regulatory subunit B-56 Par1): involved in, IMP (happens during cellular response to nitrogen starvation) PMID:32361273
- cdc2 (cyclin-dependent protein kinase Cdk1/Cdc2): involved in, IMP (happens during mitotic G1 phase; happens during cellular response to nitrogen starvation) PMID:8121488; IGI with wee1 (happens during cellular response to nitrogen starvation) PMID:9398669
- srw1 (substrate-specific mitotic G1 APC coactivator Srw1/Ste9): involved in, IGI with wee1 (happens during cellular response to nitrogen starvation) PMID:9398669; IMP (happens during cellular response to nitrogen starvation) PMID:9571240
- rum1 (CDK inhibitor Rum1): involved in, IMP (happens during mitotic G1 phase; happens during cellular response to nitrogen starvation) PMID:8121488; IMP PMID:9552380; EXP PMID:9614176
- cig2 (G1/S-specific B-type cyclin Cig2): involved in, IGI with cdc2 PMID:9552380; IGI with wee1 PMID:9552380

Shown not to apply (1):
- wee1 (protein kinase Wee1): involved in, IMP PMID:872890

Identifier: GO:0031568
Synonyms: mitotic cell cycle G1/S transition size control checkpoint; mitotic G1 cell size control checkpoint
Parent terms: is a mitotic cell size control checkpoint signaling; is a negative regulation of G1/S transition of mitotic cell cycle
